Organism: Danio rerio
Source: Gene Ontology annotations
Aspect: molecular function
Evidence codes: IBA biological aspect of ancestor; ISS sequence or structural similarity

Genes annotated directly (1):
- ttll3 (tubulin tyrosine ligase-like family, member 3): enables, ISS; IBA

GO term: protein-glycine ligase activity, initiating
Catalysis of the posttranslational transfer of a glycine residue to the gamma-carboxyl group(s) of one or more specific glutamate residues on a target protein.
Identifier: GO:0070736
Synonyms: protein glycylase activity, initiating
Parent terms: is a protein-glycine ligase activity
